Phenotype: resistance to chemicals: decreased (sodium nitroprusside)
Species: Saccharomyces cerevisiae S288C
Database: Saccharomyces Genome Database phenotype annotations
Parent terms: is a resistance to chemicals: decreased

Genes whose perturbation gives this phenotype (45):
- ECI1 (dodecenoyl-CoA isomerase): null, heterozygous diploid, systematic mutation set PMID:14718172
- YLR280C: null, heterozygous diploid, systematic mutation set PMID:14718172
- UPS1 (Ups1p): null, heterozygous diploid, systematic mutation set PMID:14718172
- MRX8 (translation initiation/elongation factor MRX8): null, heterozygous diploid, systematic mutation set PMID:14718172
- YLR311C: null, heterozygous diploid, systematic mutation set PMID:14718172
- YPL182C: null, heterozygous diploid, systematic mutation set PMID:14718172
- CDA2 (chitin deacetylase CDA2): null, heterozygous diploid, systematic mutation set PMID:14718172
- RPB3 (DNA-directed RNA polymerase II core subunit RPB3): null, heterozygous diploid, systematic mutation set PMID:14718172
- RSO55 (Rso55p): null, heterozygous diploid, systematic mutation set PMID:14718172
- IMH1 (Imh1p): null, heterozygous diploid, systematic mutation set PMID:14718172
- ECM38 (gamma-glutamyltransferase): null, heterozygous diploid, systematic mutation set PMID:14718172
- PEP3 (tethering complex subunit PEP3): null, heterozygous diploid, systematic mutation set PMID:14718172
- PDE2 (3',5'-cyclic-nucleotide phosphodiesterase PDE2): null, heterozygous diploid, systematic mutation set PMID:14718172
- YPL199C (Smr domain-containing protein): null, heterozygous diploid, systematic mutation set PMID:14718172
- ELF1 (Elf1p): null, heterozygous diploid, systematic mutation set PMID:14718172
- COQ11 (ubiquinone biosynthesis protein COQ11): null, heterozygous diploid, systematic mutation set PMID:14718172
- GLY1 (threonine aldolase GLY1): null, heterozygous diploid, systematic mutation set PMID:14718172
- TOM40 (TOM complex pore protein TOM40): null, heterozygous diploid, systematic mutation set PMID:14718172
- URA2 (bifunctional carbamoylphosphate synthetase/aspartate transcarbamylase): null, heterozygous diploid, systematic mutation set PMID:14718172
- SEC72 (Sec63 complex subunit SEC72): null, heterozygous diploid, systematic mutation set PMID:14718172
- ACH1 (acetyl-CoA hydrolase): null, heterozygous diploid, systematic mutation set PMID:14718172
- VTA1 (Vta1p): null, heterozygous diploid, systematic mutation set PMID:14718172
- YIP4 (Yip4p): null, heterozygous diploid, systematic mutation set PMID:14718172
- EST2 (telomerase reverse transcriptase): null, heterozygous diploid, systematic mutation set PMID:14718172
- YLR278C (uncharacterized protein): null, heterozygous diploid, systematic mutation set PMID:14718172
- GUF1 (GTPase GUF1): null, heterozygous diploid, systematic mutation set PMID:14718172
- HEM1 (5-aminolevulinate synthase): null, heterozygous diploid, systematic mutation set PMID:14718172
- SWI6 (transcriptional regulator SWI6): null, heterozygous diploid, systematic mutation set PMID:14718172
- RCI37 (Rci37p): null, heterozygous diploid, systematic mutation set PMID:14718172
- NKP2 (Nkp2p): null, heterozygous diploid, systematic mutation set PMID:14718172
- YLR279W: null, heterozygous diploid, systematic mutation set PMID:14718172
- YGR051C: null, heterozygous diploid, systematic mutation set PMID:14718172
- FMP48 (protein kinase FMP48): null, heterozygous diploid, systematic mutation set PMID:14718172
- PUT7 (Put7p): null, heterozygous diploid, systematic mutation set PMID:14718172
- ATG39 (Atg39p): null, heterozygous diploid, systematic mutation set PMID:14718172
- YGR122W (uncharacterized protein): null, heterozygous diploid, systematic mutation set PMID:14718172
- NNT1 (S-adenosylmethionine-dependent methyltransferase): null, heterozygous diploid, systematic mutation set PMID:14718172
- CDC73 (Cdc73p): null, heterozygous diploid, systematic mutation set PMID:14718172
- LIN1 (U5 snRNP complex subunit LIN1): null, heterozygous diploid, systematic mutation set PMID:14718172
- YLR296W (uncharacterized protein): null, heterozygous diploid, systematic mutation set PMID:14718172
- YLR287C (uncharacterized protein): null, heterozygous diploid, systematic mutation set PMID:14718172
- MEC3 (Mec3p): null, heterozygous diploid, systematic mutation set PMID:14718172
- RPB2 (DNA-directed RNA polymerase II core subunit RPB2): null, heterozygous diploid, systematic mutation set PMID:14718172
- YEL045C: null, heterozygous diploid, systematic mutation set PMID:14718172
- MRPL15 (mitochondrial 54S ribosomal protein mL57 MRPL15): null, heterozygous diploid, systematic mutation set PMID:14718172
